GO term: small ribosomal subunit
Species: Xenopus laevis
Database: Gene Ontology annotations
Description: The smaller of the two subunits of a ribosome.
Identifier: GO:0015935
Synonyms: ribosomal small subunit
Parent terms: is a ribosomal subunit
Child terms with annotated genes: organellar small ribosomal subunit (18); cytosolic small ribosomal subunit (9)
Aspect: cellular component
Evidence codes: IEA electronic annotation

Genes annotated directly: part of, IEA (19):
mrps12.L, mrps12.S, mrps16.L, mrps2.L, mrps2.S, rps15.L, rps15.S, rps2.L, rps2.S, rps20.L, rps20.S, rps23.S, rps3.L, rps3.S, rps5.L, rps5.S, rps9.S, rpsa.L, rpsa.S

Further genes annotated to more specific terms (19):
- rps3a.S (ribosomal protein S3A S homeolog)
- mrps18b.L (mitochondrial ribosomal protein S18B L homeolog)
- mrps11.L (mitochondrial ribosomal protein S11 L homeolog)
- mrps17.L (mitochondrial ribosomal protein S17 L homeolog)
- mrps6.S (mitochondrial ribosomal protein S6 S homeolog)
- mrps31.L (mitochondrial ribosomal protein S31 L homeolog)
- mrps5.L (mitochondrial ribosomal protein S5 L homeolog)
- mrps24.S (mitochondrial ribosomal protein S24 S homeolog)
- mrps7.L (mitochondrial ribosomal protein S7 L homeolog)
- rps14.L (ribosomal protein S14 L homeolog)
- mrps18c.S (mitochondrial ribosomal protein S18C S homeolog)
- rps24.L (ribosomal protein S24 L homeolog)
- mrps18b.S (mitochondrial ribosomal protein S18B S homeolog)
- rps3a.L (ribosomal protein S3A L homeolog)
- mrps26.L (mitochondrial ribosomal protein S26 L homeolog)
- mrps31.S (mitochondrial ribosomal protein S31 S homeolog)
- mrps27.L (mitochondrial ribosomal protein S27 L homeolog)
- rps21.S (ribosomal protein S21 S homeolog)
- mrps18c.L (mitochondrial ribosomal protein S18C L homeolog)
